negative regulation of gene expression
Saccharomyces cerevisiae S288C, Gene Ontology annotations

Any process that decreases the frequency, rate or extent of gene expression. Gene expression is the process in which a gene's coding sequence is converted into a mature gene product (protein or RNA).

Identifier: GO:0010629
Parent terms: is a regulation of gene expression; is a negative regulation of macromolecule biosynthetic process
Regulates: negatively regulates gene expression
Child terms with annotated genes: mRNA catabolic process (129); transposable element silencing (8); negative regulation of translation (85); regulatory ncRNA-mediated gene silencing (7); negative regulation of RNA splicing (2); negative regulation of gene expression, epigenetic (128); mRNA destabilization (55)
Aspect: biological process
Further genes annotated only to more specific terms: 332
Evidence codes: IDA direct assay; IEA electronic annotation; IGI genetic interaction; IMP mutant phenotype

Genes annotated directly (10):
- ASC1 (40S ribosomal protein RACK1 ASC1): involved in, IMP PMID:31532761
- CLA4 (serine/threonine protein kinase CLA4): involved in, IGI with SUT1 PMID:19793923; IMP PMID:19793923; IEA
- HEL2 (E3 ubiquitin-protein ligase HEL2): involved in, IMP PMID:31532761
- MAP1 (methionine aminopeptidase MAP1): involved in, IMP PMID:21124907
- RME2 (ncRNA): involved in, IDA PMID:21300780
- RME3 (ncRNA): involved in, IDA PMID:21300780
- SET1 (histone methyltransferase SET1): involved in, IMP PMID:29066473
- SKM1 (putative serine/threonine protein kinase SKM1): involved in, IGI with SUT1 PMID:19793923; IMP PMID:19793923; IEA
- SPP41 (Spp41p): involved in, IMP (has input PRP3) PMID:8005438; IMP (has input PRP4) PMID:8005438
- STE20 (mitogen-activated protein kinase kinase kinase kinase STE20): involved in, IGI with SUT1 PMID:19793923; IMP PMID:19793923

Genes annotated directly: involved in, IEA (7):
- PUF4 (Puf4p)
- REX3 (RNA exonuclease)
- MPT5 (Mpt5p)
- NRD1 (Nrd1 complex RNA-binding subunit)
- FUN30 (DNA-dependent ATPase FUN30)
- PUF6 (Puf6p)
- ESA1 (NuA4 histone acetyltransferase complex catalytic subunit ESA1)
